# ZNF263 (zinc finger protein 263)

Organism: Homo sapiens
Source: ChEA3 tissue library, muscle
Content: genes co-expressed with the factor in samples of this tissue

Co-expressed genes (300):
SLC7A5P1, TNFSF9, ZNF324B, ZGPAT, HNRNPF, BRD2, SMG8, GCC1, TIGD6, CFAP210, CTD-2006C1.10, UST, VILL, AC069368.3, WDR38, MEX3C, RFPL4AP6, TBL2, GRK1, RP11-108O10.8, SMOX, TMEM132D, DNAJB12, ULBP3, GOLPH3,
U91328.2, AC091492.2, RP5-994D16.12, ING1, SP5, CTD-2561J22.3, VSIG8, AP001258.5, RP11-540D14.8, HDX, AC003002.6, VCF1, RP11-400G3.5, FCGR2A, MAGED4, ACTRT3, LRRC46, ZNF214, ASPDH, SETP5, CPA5, IP6K2, NECTIN3, MIA-RAB4B, RP11-795H16.2,
SPAG6, TRIM61, RP11-382N13.3, CALR3, GNL3, RP11-727F15.14, HNRNPCL4, DKC1, CTD-2554C21.1, IFITM5, TM4SF4, RP11-435I10.5, H2BC18, HNRNPA3P11, RP11-638L3.4, RP11-453E17.4, SETP7, RP11-339F13.2, YPEL5P3, AC015922.5, GSTA7P, CH17-39B16.2, SLC2A7, RP11-644F5.15, HNRNPA1P12,
SDR42E2, ALDOB, SOX9, ABHD17AP4, XXBAC-B33L19.15, CTD-3105H18.16, HBZP1, C2orf42, CLDND2, UGT1A9, RNF126P1, H2BC7, GTF2F1, DNAJC14, ZBED8, ARHGEF40, TRBV30, RP11-446E24.4, CHCHD3P3, CRH, SUMO1P4, SPTY2D1, RP11-613M5.1, BTN2A2, RANBP1,
KRT28, CCDC28A-AS1, H2BC15, PMS2CL, PROCA1, HNRNPCL3, TRA2B, CREB3L3, AC092066.6, H2AC17, GADD45B, GNG3, METTL14, WRAP53, PMS2P7, RACK1, EIF4A3, B9D2, H2AC12, RTL1, HAUS6P3, ARHGEF18, PRDM4, RP11-564P9.1, EIF4A1,
C9orf43, RP11-290H9.2, RAB8A, NOP58, PRPF3, DDX11L16, AC104389.1, CTD-2647E9.1, HMGB3P2, SOX1, RPS3AP33, QRICH1, MEP1B, PKD2L1, STX6, RP11-54D18.2, NEK8, CGA, MTCL3, UGT1A10, AC255093.1, RP11-434D2.9, CXCL17, NAP1L5, AVPI1,
H2BC8, EEF1E1-BLOC1S5, SLU7, IST1, CCAR1, AC006486.9, RBM43P1, CDC42SE1, FOXO3B, H2BC6, AHSP, CSH1, HNRNPA1P15, ZNF622, R3HCC1L, TSSK6, SLC25A24, SLC25A32, PGBD1, HES7, PRPF40A, LIN37, OR2W6P, RP11-474G23.1, TNPO1,
C7orf33, TBC1D23, TOP1, CHIC2, COPB1, RCN1, ZNF217, DNAJC25, TULP1, ELL2P1, CCNE1, RBMX, KCNMB2, MMP13, SMIM15, PGC, EVC2, AC004980.7, DLX6, PPP4R3A, NAPSA, POP1, HPGDS, H3C10, WBP1,
NF1P10, CCNL1, HTR7P1, ENPP7, AC098614.2, SLC39A9, SRGAP2D, LGMNP1, SPTLC1, GBA3, SACM1L, WDR74, UGDH, TMEM217, ABCB5, PLOD2, PSEN1, WDR45B, RP11-578F21.2, HPS6, TUBA5P, SUGP1, RP11-96O20.4, CCDC89, SPATA31F1,
DPEP1, ZNF317, ELF1, ATP6V1C2, PRG2, ADPGK, RIBC2, TIAM1, RP11-305B6.1, HNRNPC, TMEM234, FKBP6, BIN3, CTR9, RP11-54F2.1, FAM32A, GMPR2, PANK2, SENP3-EIF4A1, MS4A5, UNC45A, POU2F3, TOP3BP1, CRK, H2BC12L,
CDKN2AIP, NPM1P14, ZNF628, NSUN3, KRT8P33, RP11-686D22.7, RPL7P46, DDAH2, CNOT8, GABRA5, CTC1, EIF3B, TMEM253, CTSZ, PAQR5, RP11-468E2.6, CTD-3092A11.1, FYN, TMEM107, STX5, TOP1MT, RAB8B, FBXL12, IGFBP1, SLFN14,
ATRIP, FAF2, STK16, BRMS1, WNT7A, MINPP1, DBR1, TAF1A, USP43, RPL21, JAM3, H4C16, LNP1, SGPP1, TRMT10A, CEP164, DHX40, TAF4B, NECAP2, ZNF280A, LSG1, RLIG1, FBXO33, ALYREF, CYB5D2
